GO term: protein histidyl modification to diphthamide
Species: Arabidopsis thaliana
Database: Gene Ontology annotations
Description: The modification of peptidyl-histidine to 2'-(3-carboxamido-3-(trimethylammonio)propyl)-L-histidine, known as diphthamide, found in translation elongation factor EF-2. The process occurs in eukaryotes and archaea but not eubacteria.
Identifier: GO:0017183
Synonyms: peptidyl-diphthamide anabolism from peptidyl-histidine; peptidyl-diphthamide biosynthetic process from peptidyl-histidine; peptidyl-diphthamide formation from peptidyl-histidine; peptidyl-diphthamide synthesis from peptidyl-histidine
Parent terms: is a protein modification process
Aspect: biological process
Evidence codes: IBA biological aspect of ancestor; IEA electronic annotation; ISS sequence or structural similarity

Genes annotated directly (9):
- AT5G63010 (Transducin/WD40 repeat-like superfamily protein): involved in, IBA
- AT5G62030 (diphthamide synthesis DPH2 family protein): involved in, IEA
- AT3G59630 (diphthamide synthesis DPH2 family protein): involved in, IEA; IBA
- AT4G31790 (Tetrapyrrole (Corrin/Porphyrin) Methylase): involved in, IEA; ISS
- AT4G10130 (DNAJ heat shock N-terminal domain-containing protein): involved in, IEA; IBA
- AT3G44150 (Expp1 protein): involved in, IEA
- AT3G11800 (Expp1 protein): involved in, IEA
- AT3G04480 (endoribonuclease): involved in, IBA
- AT2G15910 (CSL zinc finger domain-containing protein): involved in, IEA; IBA
